Organism: Caenorhabditis elegans
Source: WormEnrichr library Coexpression Predicted GO Molecular Function 2018
Set type: genes predicted for the term from their co-expression with genes already linked to it

Genes (200):
W02H5.8, C55C3.4, H05L14.1, T21G5.1, F59A6.4, Y71G12B.27, Y38H8A.4, kin-24, Y69F12A.1, wht-6, ZK354.2, Y7A5A.1, C27A7.5, ugt-51, gbh-2, Y51A2D.1, prp-39, F23C8.8, R08F11.1, ttbk-8.2, mps-3, F26A1.4, T05F1.8, R10D12.10, T25B9.5,
gad-3, T11F8.4, smf-3, tag-191, gskl-2, ula-1, spe-8, T05A7.6, spe-6, clp-3, fat-2, cpr-4, kin-5, str-225, C10C5.4, Y44A6D.5, wht-8, C06A8.6, glc-1, abt-1, nkb-2, kgb-2, acl-12, R05H5.4, C10G11.8,
asp-6, C25A8.5, ubc-24, pdi-1, asp-17, Y43F8B.19, asp-5, ugt-6, R11E3.1, fog-3, best-25, ZK507.3, F35C11.3, cpb-2, acl-13, C18H7.4, F36H12.9, asp-4, cpr-6, T05C12.1, best-20, F33D11.7, C27D6.11, nape-2, F21F3.2,
C08F8.6, klp-17, M05D6.1, ZC581.7, T25B9.4, nte-2, cyp-34A9, spe-41, elo-8, kmo-2, marc-2, abt-5, K11C4.1, ctsa-1.2, ugt-7, gba-4, cpz-1, cest-1.2, tag-344, flr-4, F41G3.5, ZK622.1, W03G9.5, lipl-5, mab-3,
C28A5.6, lov-1, B0218.5, spe-10, inx-9, W02B12.12, mctp-1, anp-1, pkd-2, T19D12.5, C14C10.1, F23C8.7, C50F4.10, spp-5, cpt-3, K07A3.3, lgmn-1, mib-1, K09E4.1, F35C8.5, tag-329, ugt-43, zipt-2.3, ZK666.8, scrm-6,
fat-5, asp-3, ZC581.2, Y39G8C.2, Y18D10A.23, C05C12.1, K09B11.5, C14A4.13, tag-314, C34B2.3, his-70, ftn-2, Y51A2D.8, cdc-25.4, F53C3.1, C55B7.10, F59A3.8, ttbk-2.2, ZK970.8, ugt-53, pck-3, cest-2.2, M7.7, F26E4.5, cpr-9,
Y32F6A.5, frk-1, spp-1, kin-26, tba-7, W01B6.5, htas-1, K06H7.8, F32B4.2, F26A1.3, C27D8.1, sgk-1, wht-5, asp-1, spe-4, ZK550.6, Y51B9A.9, F25F2.1, ZK507.1, Y116A8C.24, dhhc-12, elo-7, dach-1, fat-4, Y69E1A.3,
ssp-19, F22B3.8, F57B9.8, C49C8.1, T15B12.2, spe-21, F38E1.3, prmt-7, fat-6, ZK354.6, ttbk-8.1, wht-4, arl-1, B0207.7, spe-55, rnh-1.1, cgt-2, zipt-2.1, W03D8.8, T06C10.3, C52E4.7, ttbk-2.1, cyn-2, Y40H7A.10, srp-2

Set: cysteine-type endopeptidase activator activity involved in apoptotic process (GO:0008656)
